# X-linked myopathy with excessive autophagy

Organism: Danio rerio
Source: Alliance of Genome Resources disease annotations
Evidence codes: IEA electronic annotation

A myopathy that is characterized by childhood onset of progressive muscle weakness and atrophy primarily affecting the proximal muscles in males between 5 and 10 years old, has material basis in mutation in the VMA21 gene on chromosome Xq28.

Associated genes (1):
- vma21 (vacuolar ATPase assembly factor VMA21): implicated via orthology, IEA based on VMA21 (Hsa), VMA21 (Sce)

Identifier: DOID:0050760
Synonyms: MEAX; XMEA
Parent terms: is a X-linked recessive disease; is a myopathy
